Organism: Mus musculus
Source: TFLink, small- and large-scale evidence (part 1 of 6)

Targets (18793):
Zdhhc14, Bag4, Lxn, Rgp1, Tstd3, Tcf24, Igkv8-27, Cplane2, Lrmda, Nfic, Marchf1, Fam170a, Mpl, Tnni3, Or8j3c, Mab21l2, Ces1a, Katnal1, Pcdhga2, H2bc3, Rgs16, Sidt1, Wnt9a, Sirpd, Aqr,
Stxbp4, Ccl2, Sugp2, Diras2, Ep300, Kcna3, Cmtm3, Defb25, Or52z14, Mta2, Adra1a, Uts2b, Or51m1, Gcc2, Lhfpl6, Fmo9, St8sia5, Ccdc18, Tut4, Btd, Vps13b, Zfp750, Abhd5, Ret, Hivep1,
Or10g7, Nop14, Ints8, Mfap3l, Otud6b, Mycbp2, Entpd5, Eva1b, Cenpa, Pecr, 4930579F01Rik, Ajm1, B4galnt1, Fbxo3, Pate9, Cops7a, Sec22b, Rsad2, Cdk5r2, Thbd, Crygc, Zfand3, Ccne1, Bmp8a, Mtif3,
Skic3, Klk12, Prdm16, Cnot3, Timm22, Atp5f1b, Lgals7, Gm28168, Ighv1-62-3, Osr2, Gpr146, Stip1, Kctd19, Gm26596, Gm1527, Amt, Ttc28, Vipr1, Sema4b, Camk2a, Crnn, Abhd17b, Dpy19l2, Svop, Mfap1a,
Bche, Tmem185a, Gimap7, Cyp4f39, Tnpo3, Edc4, Fgf23, Crispld2, Dleu7, Hdac9, Itgb3, Paics, Or8b8, Senp8, Tas2r124, Slc7a6os, Dgkz, Lyve1, Neurl1b, Cfap73, Diaph1, Dhh, Trim7, Sgo1, Hsd17b2,
Slc5a12, Hcar2, Dot1l, Serpinf2, Lca5, Slc37a4, Evpl, Smlr1, Zbtb25, Ankra2, Dhx57, Ubac2, Tns2, Vmn2r100, Defb29, Ankhd1, Cln3, Rab1b, Sugt1, Mc3r, 1700028K03Rik, Gpcpd1, Faiml, Nnmt, Il23a,
Myoz2, Gm10941, Naprt, Adamtsl2, Slit3, Zfp385b, Or4c112, Vmn2r94, Grcc10, Creg2, Gm3164, Lgsn, Banf2, Ptpn7, Ldlrad4, Pdcd10, Myh13, Septin1, Sytl3, Trdc, Zfp260, Eid1, Loxl3, Lin54, Rpp40,
Plppr3, Ncstn, Pik3r2, Usf2, Rasef, Tmem231, Trav12-1, Ccnl2, Cyp2d40, Serpina9, Mipol1, Spata6l, Plekha3, Gm12830, Guk1, Ccdc188, Gpr6, Serpinb3b, Oit3, Lrp1b, Cap2, Acer2, Recql4, Bdp1, Cry2,
E2f2, Sntb1, Cyp2d10, Or52a5b, Usp46, Tsc22d1, Dlat, Dolk, Uck1, Ankrd65, Slc30a3, Setmar, Rab4b, Ncs1, Cemip, Casp9, Gabrr2, Mgat4d, Phospho1, Tex52, Vmn2r13, Actn2, Evx2, Star, Triqk,
Anks1b, Arb2a, Tspan8, Egfl7, Gab1, Lmod3, Ighv1-52, Trim14, Hoxb1, Golm1, Prag1, Ush1g, Nthl1, C1qa, Zkscan17, Mat2a, C1s1, Rpia, Krt19, Aasdh, Rxrb, Azgp1, Rft1, Pde4a, Plppr2,
Smco4, Jup, Irgm2, Acly, Elane, Dus3l, Tmprss2, Dlx3, Fam8a1, Htr6, Gna15, Ank2, Sf3a1, Shpk, Adcyap1, Hat1, Gm13276, Ddb2, Onecut2, Spdl1, Egfr, Slco1a8, Gnai1, Baiap2, Diablo,
Zfp553, Dennd5b, Rpl37a, Plpbp, Ndufs4, Mrgprb4, Hgs, Tmx3, Ttll2, H2aj, Krtap10-25, Traj7, Acad11, Arid4b, Tmem275, Ccdc80, Stxbp2, Sbsn, Dnph1, Vac14, Man1c1, Ifi214, Trgv6, Actn1, Hmbs,
Mea1, Tfec, Rrm2b, Synrg, Yipf2, Zfp937, Ermardl2, Lmbr1l, Gabrg1, 2310022A10Rik, Zfp777, Gemin7, Gcnt4, Rnf135, Arap2, Zdhhc13, Slc25a24, Eif1a, Plk1, Wfdc12, Tspoap1, Pusl1, Slc4a2, Aamdc, Cabp5,
Unc80, Kif13a, Tat, Shisal1, Zfp692, Spcs1, Eno4, Myt1, Rln1, S100pbp, Ankrd52, Tm7sf3, Trub1, Ier2, Dio1, Rerg, Pak4, Shc1, Chp2, Ppef2, Cnot9, Tssk2, Igkv4-91, Sh3gl1, Tmem178b,
Lrfn2, Syde1, Cep85, Trmo, Msln, Map4, Atp2b4, Cfap57, E2f4, Slc27a6, Pcbd2, Sval3, Tacr2, Fam199x, Tmem42, Gm42957, Lbp, Chrm2, Adprh, Chpf, Itm2c, Pot1b, Erln, Or3a1d, Ocln,
Ercc6l2, Or5d35, Brca1, Fcgbpl1, Foxr2, Sebox, Hlcs, Mok, Dhx36, Ecm2, Msto1, Hmgcr, Slc25a30, Peg10, Gpr21, Zic3, Marchf6, Scara3, Ces1e, Pnlip, Ap1s3, Ggnbp1, Dhrs11, Arhgef16, Atp10a,
Tyrobp, Nudt13, Pcdhgb5, Trpm5, Piwil1, Lhpp, Unc5cl, Abhd11, Faf2, Cwc15, Rpf2, Krtap1-5, Sgta, Serpina3a, Prop1, Cfap210, Slco4a1, Exosc9, Fzd8, Rgl1, Or4d10c, Heatr5b, Or2a5, Zscan21, Tmco2,
Zfp280c, Emc3, Rap1gds1, Tasor, Tsku, Gls, Kcnv2, Gucy2d, Nufip1, 9230106D20Rik, Gm11149, Mob1b, Hrg, Prkag1, Ppip5k1, Hsdl1, Tagap, Nsa2, Krtap7-1, Pde4c, Tceal3, Ppp1r3e, Ctss, Rpl35, Or2t49,
Eif2b5, Cavin3, Krt16, Aen, Chst1, Rsad1, Nbeal2, Zscan29, Defb48, Pgm1, Neu1, Serpina1d, Zfp1008, R3hdm1, Rpl11, Arid5b, Tab3, Tbx3, Sorbs2, Abhd17c, Pnpla7, S100a7a, Tnfsf10, Spta1, Apcs,
Zfp128, Gm14401, Pitpnm3, Mrgprx2, Zfp825, Kera, Cryzl2, Mettl26, Klk4, Dcaf8, Siah3, Srrm4, Edem3, Tmem100, Prl7d1, Brd8, 9030612E09Rik, Cdt1, Slc45a1, Tmc4, Shisal2b, Eif4ebp2, Dok5, Hnrnph1, B9d2,
Sgcb, Or2y3, Washc1, Gm10234, Fam181a, S100a16, Or2k2, Ern1, Cul4b, Rnf187, Ppm1l, Mgp, Fndc5, Cyb5r1, Znrf4, Gm9945, Zfp772, Tjap1, Hal, Kif21a, Nckap5, Adam1b, Colq, Vmn2r103, Ddx47,
Fermt1, Zfp747l1, Prkag2, Fbxo27, Thoc2l, Gm9821, Ndufa2, Ptgfrn, Vwa5a, Ogdh, Ypel5, Nnat, Irx6, Or52e7, Ptx3, H2-Aa, Bub1b, Ptp4a1, Usp35, Ak8, Anapc5, Ak1, Or14j6, Rhobtb1, Or1d2,
Ndufs3, Serpinb9b, Fsbp, Zfp592, Draxin, Hdgf, Klhl21, Tex13b, Clybl, Trav2, Slc7a13, Ttk, Bard1, Gata4, Ablim1, Or1n2, Vav3, Slc16a6, Atrn, Zng1, Prune2, Igbp1b, Nherf2, Paxip1, Rpl21,
Gm5464, Casz1, Zfp316, Garin1a, Slc30a8, Alx1, Pclaf, Akap8l, Esp31, Rpf1, Gripap1, Or52d13, Plce1, Lrrc8a, C1s2, Polr3b, Socs1, Gnrh1, Nit2, Rasgrp2, Arfgef2, Ammecr1l, Ldha, Or8b54, Nkx2-1,
Maf, Gm5916, Rigi, H2-Q4, Rnf168, Trav14-1, Ighv1-26, Cimip2a, Klhl26, Or13p4, Ankrd29, Tceal7, Adgrl1, Slc26a11, Gstk1, Krt73, Rad50, Galnt5, Trbc1, Cald1, Zdhhc24, Or5d44, Zfp998, Tmem222, Dusp28,
Plek2, Dmac2, Arpp21, Actl9, Mettl3, Otub1, Atp2a1, Fv1, Ubn2, Fbxo4, Foxred1, Fndc7, Carmil3, Ptgr2, Nsfl1c, Mus81, Pxmp2, Serinc1, Slc25a2, Gclm, Tdrd5, Elmod2, Rpusd2, Psme3, Ipmk,
Fam20a, Ssr2, Ccdc6, Rpsa, Kdelr2, Mrgpra1, Fbxl18, Hyou1, Defb45, Slc17a9, Dis3l, Pcdhgc5, Slc41a3, Tmem45a2, Stub1, Ighm, Bcl9l, Xkr8, Vstm2a, Pkia, Plaat5, Sema4c, Ndufs2, Krt14, Gpr17,
Cdh12, Tssk1b, Stk25, Noa1, Tmem268, Fbxl19, Pex12, Sele, Gskip, Fmo1, Mettl13, Svs4, Vrk2, Hacd4, Sepsecs, Nmnat3, Arhgef37, Ercc8, Cramp1, Capsl, Fbxl17, Bean1, Or5ac22, Tex261, Foxr1,
Ruvbl2, Arhgap40, Tfr2, Tctn3, Fhip1a, Prrg4, Zic4, Mid1ip1, Fgr, Pebp4, Raver1, Axdnd1, Aco2, Ttr, H2-M10.4, Or13c7, Tspan4, Pou5f1, Epc2, Prss23, Tef, Id1, Nkd1, Zfp948, Pi4kb,
Ccr1l1, Ankzf1, Gbp11, Noxa1, Psmc2, Ints10, Nmd3, Vmn1r55, Dnah12, Olig3, Fbrsl1, 4933406P04Rik, Chst3, Mink1, Cdh26, Rfx7, Gprasp2, Ap3b2, Pdzd7, Helq, Ulk1, Tle7, Sf3b3, Mex3d, Lce6a,
Tril, Homer1, Itprid2, Neto2, Mettl2, Htr5b, Scara5, Zfp369, Ifnlr1, Emc9, Zfyve9, Slc41a1, Dennd1b, Mdm4, 3110018I06Rik, Sdccag8, Adamtsl5, Traj32, Ccdc68, Capzb, Cops4, Ccdc88a, Adgre1, Vwa2, Or1ab2,
Catsper1, Kantr, Pate2, Trav7-4, Ncmap, Tfcp2, Hlx, Krt87, Prr5l, Gpx6, Cyp4a14, Arhgap25, Tle4, Troap, Ifna16, Usb1, Pcdha12, Gjb4, Ccdc34, Or5b109, Cerkl, Gtf2a1, Dtx1, Cttn, Tfdp2,
Or10j27, Stau1, Oplah, Sult1a1, Ccdc47, BC048562, Ube2l3, Nf1, Ugcg, Smarcc2, Psmg4, Kdg4, Scgb2b3, Zpld1, Aadacl4fm5, Hoxc8, Lrrc3, Smarcal1, Pla2g4c, Il20, Gm13539, Gm8369, Asb4, Spam1, Arl11,
Tcf4, Ppp5c, Zfp839, Sdad1, Mblac1, Zfp771, Ramacl, Trim25, Fancf, Krtap1-3, Zfp758, Imp4, Cdx2, Kcnk6, Gpank1, Arhgef18, Serhl, Vsig8, Rarres1, Cpa6, Mmp28, Etv3, B3galt9, Rps4x, Gsdme,
Bms1, Reep3, Taar2, Clcc1, Actn3, Morn2, Fip1l1, Arf2, Selenom, Itga7, Tceal8, Bmal2, Polr3k, Lyrm9, Tmem107, Caprin2, Ighv1-24, Arhgef3, Klc3, Plk3, Osgepl1, Tra2b, Or51b4, Otud6a, Med10,
Fam187b, Ndufb7, Cfap410, Igkv4-80, Aars2, Gm3739, Proc, Clns1a, Sypl2, Tuba1a, Traj28, Mdp1, Shld1, Ubxn7, Slc35f6, Serpina1c, Spesp1, Zcchc24, Trim56, Fbxo33, Col19a1, Mon1a, Czib, Tsga13, Aqp12,
Prom2, Usp31, Arfgap1, Pigw, Klhl20, Qdpr, Bbs5, Gda, Kif28, Fam221b, Mmp10, Jmy, Ano3, Vma22, Pde6b, Parp6, Ang4, Retreg3, Slc25a17, Abhd4, Stag2, Prss45, 4930535I16Rik, Atxn1, Nxph3,
Herc4, Pak1, Omt2a, Itprip, Atf7, Rbm48, Mavs, Myh6, Or5ak24, Hspa1a, Wdr26, Sh2b2, Cox7a2l, Ssu72, Irf1, Acsl5, Ppil6, Gm136, Tmem120a, Cdh1, Kcng2, Slc7a10, Cstdc4, D630039A03Rik, Nek9,
Ttf2, Ecpas, Rab27b, Zfand2b, Rp9, Mier2, Pard3b, Tox, Fer1l4, Klhl14, Gm5127, Ptbp3, Creld1, Clcnkb, Dhx58, Ociad1, Nup85, Coa8, Hnmt, Insl6, Ahi1, Ap2m1, Pgm2l1, Kdm7a, Ndufb2,
Tmem41b, Fam43b, Nxnl2, Cyp4a29, BC035044, Focad, Nphs2, Strap, Slc4a10, Coro7, Tafa3, Map3k10, Yipf7, Gipr, Gask1b, Gprin1, Hao1, Meis2, Itgb3bp, Prkar2a, Jph4, Grip2, Nbas, Avil, Scnn1a,
Twf1, Rad51c, Kmt5a, Taz, Arap1, Snx5, Guf1, Krtap10-29, Mybph, Pnck, Zfp366, Cfap45, Gm10406, Tex9, Gpalpp1, Cd82, Or2q1, Syt10, Ccdc175, Susd5, Stk31, Actr3, Spaca3, Rplp1, Gm973,
Clca4b, 9130230L23Rik, Atp11a, Triobp, Gm49948, Cdipt, Sorbs3, Gm44503, Arf5, Ddhd2, Leng9, Iqcf1, Tob2, Nt5dc3, Tyw2, Slc23a2, Adora2a, Mcm3, Gpr3, Gfra1, Gm10160, Ska2, Celf4, Was, Elf2,
Bbs7, Timcc, Alkbh5, Ube2q2, Polr1a, Ascl1, Gabrr1, Malsu1, Slc50a1, Cpt1b, Igkv10-95, Taf7, Tm9sf3, Lyzl4, Arhgap8, Phax, Kif24, Itln1, Eno1, Dop1a, Cntn2, Adamts3, Ppp1r3b, A530016L24Rik, Ankk1,
Crisp1, Ophn1, Trav12-2, Zfp975, Rabl3, Fgf4, Odam, Negr1, Rxylt1, Fam187a, 9230109A22Rik, Gm11042, Inpp5j, Fah, Gm815, Rsl24d1, Foxp3, Hsf2, Josd2, Khdc1a, Rufy2, Akr1e1, Usp14, F7, Col9a1,
Slc17a8, Cxadr, Btg2, Nusap1, Ccdc148, Abcc9, Rab11fip5, Rapgef2, Cldn6, Cmss1, Igtp, Arhgef38, Gfod1, Lhx9, Ccr8, Tex15, Taok1, Hmgb2, Prodh2, Anln, Il15, Hepacam2, Cops9, Ankrd10, Ifi209,
Dab2, Tacc1, Ggt7, Tmem63c, Ubl7, Zdhhc2, Apol7a, 1700029F12Rik, Gvin1, Ldhb, Coro1b, Adgrg4, Ighmbp2, Eif4ebp3, Tm4sf5, Ear10, Eif4e3, Or4c3d, Tmem92, Pnpla2, Cd34, Arhgdib, Lrrc7, Grik3, Zbtb44,
Abca2, Lrriq3, Atoh1, Zfp94, Tnip1, Ighv11-1, Metap1d, Sh3gl2, Hrh3, Fbln5, Rbm8a, Lhb, Ube2m, Or6c38, Mapk4, Zranb1, Gm42688, Taf12, Ubtd1, Rpap1, Arnt2, Kcnmb1, Mapk9, Aadacl2fm2, Gm20422,
Iffo2, Als2, Lgals12, Or13j1, Ttc3, Reg3d, Tnfaip8, Ctsj, Ltc4s, Larp7-ps, Defa40, Cyp26b1, Immp2l, Tsga10ip, Gm6401, Pitpna, Xylt2, Dnal4, Adi1, Pglyrp4, Adarb1, Nherf1, Actr1a, Ifi35, Cct6b,
Fga, E2f3, Cideb, Tmem186, Csf1r, Espn, Rpl31, Glyatl3, Pcdhb21, Fcho1, Cdc25a, Zbtb8os, Fgf12, H2ac15, Timm17a, Rab11a, Or6c1, Flt1, Or8b12i, Lig3, Fras1, Or8b39, Ppan, Zfp37, Zfp65,
Mbd4, Alk, Zfp81, Cox7b, Trim31, Slc35g3, Col5a1, Chrnb4, Chl1, Sinhcaf, Snap25, Minar1, Fam167b, Ate1, Vmn2r71, Ube4b, Vmn2r117, Hyls1, Man2a1, Pdzrn4, Api5, Ints6, Rb1, Wdr1, Brme1,
Snx25, Notch1, Mmd2, Fam81a, Gm9936, Or5a3, Zfp36l2, Fimp1, Eppin, Brcc3, Bcl2, Eif5a2, Med7, St3gal5, Rfc2, Treml6, Pou2af3, Tmprss7, Clca3a1, Cs, Ctla2b, Tm2d3, Prkx, Wnt5a, Rho,
Slc22a3, Kdm2b, E2f8, Morc4, N4bp1, Snip1, Mcm8, Btla, Ik, Mgat4b, Psd, Pbxip1, Ntn5, Clec16a, Lzts1, Cfap65, Nxf2, Mrps25, Jak1, Cdc37l1, Timp1, Or2n1c, Lrp2, Ms4a4a, Or5w19,
Stx6, Uqcr10, Ackr5, Chmp1a, Brd3, Gm10542, Smco3, Clic3, Zbtb39, Zfp879, Kif12, Ampd2, Amacr, Banf1, Dlk2, Slc38a9, Tnfsf14, Ccdc120, Ssr4, Plek, Krt40, Heyl, Pgp, Adgrf3, Lsr,
Ctbp1, Gabrg2, Gzmb, Aloxe3, Prmt9, Slc22a8, Iqck, Mcat, Dhrs2, Rhot2, Spi1, Gypa, Cyp4x1, Miip, Slc25a48, Cd209a, Gpatch1, Pnpla1, Btbd9, Tuba3a, Tmed8, Cyp2w1, Ube4a, Ccdc91, Zmiz1,
Pik3c3, Lypd4, Armcx5, Cirbp, Camsap1, Eddm13, Polr2e, Fabp3, Lyrm4, Pear1, Cpvl, Lats1, Chst15, Lratd2, Crb3, Pkp4, Ugt1a8, Chd1l, Rbmx2, Hsd3b2, Syngr1, Esp4, Or5p55, Rab19, Serpina5,
Ash1l, Foxk1, Sdc1, Fam53a, Tmem119, Nedd9, Entpd6, Ak5, Vmn1r234, Ccdc185, Drd4, Or8g20, Alkbh8, Pacrgl, Tbrg1, Tnp2, Chrnd, Cachd1, Sbk3, Vps11, Skint10, Rpl34, Ppp1r12b, C2cd4a, Cep152,
Drc1, Rhox10, C1d, Gimap4, Cenpf, Ssbp4, Ccdc12, Ubd, Zfp652, Jam3, Prkaa2, Slc31a2, Dock8, Vmn2r8, Gdpd1, Pdpr, Or4p21, Eml3, Pcdhga5, Slc24a2, Arl5a, Mims2, Ptrhd1, Capstert, Rsrc1,
Gsta1, Calcb, S100a1, Pik3cd, Plin3, Igkv12-38, Pdlim7, Dydc1, Pcdhb10, Cavin1, Galnt14, Slc7a4, Slc18a3, Pdhx, Gli3, Pcdh8, 1700128F08Rik, Vmn2r75, Sdhaf1, Traj17, Ldb1, Cdhr5, Lrif1, Gm128, Smim23,
Zmynd8, Trbj1-6, Pgr15l, Anapc16, Optc, Irak2, Pygo2, Or9g4, Abca13, Kcnma1, Sik3, Slc25a43, Ppip5k2, Dcbld2, Hibadh, Kcnd2, Rasa3, Vps39, Avpr2, S100a8, Or10q12, Per1, Gm20441, Trmt6, Fbxo40,
Trmt61a, Rnf128, Ctla2a, Sfr1, Zfp292, Rad23b, Tecpr2, Cibar2, Kcnu1, Tmprss4, Cldnd1, Slc35f1, Slc44a5, Srbd1, Pfkp, Tas2r113, Ap1m1, Slc26a3, Esyt1, Eif3h, Etf1, Pjvk, N4bp2, Rnf212, Pax9,
Dusp14, Trav3-1, Abca8b, Gal3st1, Ube2d2b, Asic3, 1700031F05Rik, Unc45a, Inpp5b, Sfxn3, 2610021A01Rik, Tekt1, Or2a20, Keg1, Plat, Thrsp, Htr3b, Apobr, Eml6, Mrc2, Wdr90, Gm11733, Evc, Rnf122, Tex48,
Gm27021, Entrep2, Man1a2, Gdf1, Csta1, Noto, Lmntd1, Prss52, Dazap2, Cish, Neil1, Med20, Heg1, Wdtc1, Or5p72, Ciao2b, Orm3, Or52n3, Kif19a, Slk, Srr, Itga1, Taf1d, Ralgds, Or51a10,
Styx, Esrrg, Ceacam10, Phf2, Mcpt9, Mtnr1a, Drc2, Pcid2, Otof, Luc7l, Ppp1r37, Tubb2a, Dnah17, Dna2, Trmt44, Lmo3, H2-M10.3, H3-3a, Kif1a, Armc10, Clcnka, Tk2, Guca2b, Kbtbd4, Pomgnt1,
Lifr, Epcam, Map4k3, Klhl33, Dok6, Spart, Ptpra, Fbxw11, Ankdd1a, Cacng8, Spib, Vmn1r211, Gprc5b, Rspry1, Six4, Gm20458, Or6k2, Msl3l2, Fbxw13, Sdr39u1, Ppp2r2a, Rpp25, Tff1, Pagr1b, Or9s23,
Nenf, Ihh, Defb19, Ppp2r5d, Tmed9, Il17a, Pramel12, Spop, Cd302, Ppcs, Garin5a, Zdhhc3, Prss44, Or5d39, Smpdl3b, Osgep, Sgsm3, Ccdc89, Tspan12, Tbc1d7, Ccl12, Zswim7, Ppil2, Etnk2, Sumo2,
Ggn, Or7g27, Fbxw4, Mmp14, Naa10, Meak7, Trh, Creb3l4, Klf10, Hunk, Cox6c, Mrps31, C2cd4d, Amph, Tcf21, Pfn3, Gm7694, Pthlh, Dip2c, Tacc2, Rbm19, Cryl1, Fam217b, Grpr, Efcab11,
Polr1g, P2rx1, Ghitm, Atp10b, Timp2, Gpr22, Or5w20, Mboat2, Trib3, Fabp1, Il17d, Atp5mg, Gbgt1, Gm12689, Bcas2, Ap2b1, Cyp2b23, Acadvl, Phf1, Vps45, Klf5, Zfp663, Myf6, Rassf8, Card10,
Crygn, Pros1, Mrps17, Zdhhc21, Ighv2-5, Zfp518b, Wdr11, Enpp2, Vmn1r80, Myom1, Imp3, Eci3, Ppt1, Gng10, Asah2, Trav4-4-dv10, Cspg4, Rassf6, Uri1, Or7e174, Nodal, Polr3c, Dsc1, Cct8, Hcrtr1,
Trav4n-4, Prpf4, Igkv2-112, Accsl, Ccdc137, Ggcx, Raly, Entpd1, Clspn, Nudt11, Sun5, Plpp1, Smndc1, Ccl8, Cdkal1, Gigyf1, Ifne, Acte1, Spata2l, Or5ak20, Dtx3, Dbi, Zfp872, Hmgn3, Zfand5,
Mprip, Pcdhb3, Elovl1, Pkd1l3, Nod1, Tspan9, Cobll1, Sbno1, Bcap31, Hs3st2, Sipa1, Myo9b, Or10c1, Cfap97, Zswim6, Nrp1, Dcxr, Snhg16, Efhd2, Wnt16, 4933415A04Rik, Syn2, Serpinb13, Mptx1, Sash1,
Pax5, Fahd1, Lmnb1, Fosl1, Dnajc14, Samd14, Robo1, Tll1, Mapkbp1, Ccne2, Or2ag1b, Hectd3, Cd276, Ms4a5, Gm10964, Tnxb, Kcnk2, Trappc2b, Mpped1, Lcmt2, Scd3, Grb2, Aatf, Itga9, Ctps2,
Tmed7, P4htm, Pou6f2, Cyp3a25, Stim1, Pcdhga1, Adprm, Sgms1, Skp2, Ms4a8a, Fubp1, Gpr173, Or8k30, Med21, Bank1, Map4k5, Psma6, Nit1, Or5p68, Or4a73, Ncoa4, Flrt2, Osbpl2, Ctdspl2, Fkbp10,
Psmc3, Lrrc78, Rnf222, Wdr55, Trpc4, H1f10, Klhdc10, Serpina11, Il16, Akap13, Or13a28, 2210418O10Rik, Fam221a, Ceacam12, Midn, Csnk2a2ip, Zfp414, Ftcd, Nfix, Hacl2, Grhl2, Asap3, Gbx1, Nr3c2, Ctsa,
Senp3, Gm49486, Astn1, Or2h2b, Pex11a, Dnajc30, Coq10b, Lrrc75a, Adcy9, Cast, Card9, Or10x1, Or2l13, Tmed10, Btnl2, Sema4f, Lgi4, Nom1, Ppp4r3b, Tgif2, Otud4, Tsacc, Med29, Ppm1j, Plk2,
Tmem205, D7Ertd443e, Dhx29, Csn1s2a, Ghrl, Ces3b, Rab5b, Fndc8, Tmprss3, Jakmip2, Spcs2, Sephs1, Echdc2, Sesn3, Sdhd, Steap4, Rtn4rl2, Septin10, Rap1a, Ccdc149, Cnot1, Stkld1, Or5ac25, Zfp831, Jmjd4,
Mlxip, Psph, Hsd17b13, Rcn1, Sec22a, Mylk4, Cdc20, Qrich2, Exoc1l, Ttc4, Serpinb9g, Cuta, Efnb2, Zdhhc8, Or14a260, Lyst, Lpl, Med28, Gtse1, Islr, Ano6, Hexa, Sertm1, 4933409G03Rik, Sh3glb1,
Cspp1, Cd209c, Maff, Slc10a5, Ilf2, Mycbpap, Stat5a, Nog, Ddi1, Dctn5, Rps3, Cldnd2, Mrpl19, Lrat, Mif4gd, Fan1, Gm5431, Paox, Akap9, Brd2, Anapc13, Osbpl1a, Tsc22d3, Elp2, Mtmr12,
Cfap144, Bhlhe40, Lmx1a, Trip11, Sox10, Tom1l1, Fyb2, Wdr48, Tulp2, Dhcr7, Gjc2, Tcerg1, Specc1l, As3mt, Unc5d, Stk36, Brat1, Tmsb10, Aifm3, Fbxl15, Coro1c, Mpv17l, Khdc1c, Golph3, Gm1553,
Lingo3, Slc22a17, Gm17078, Tex2, Sucnr1, Fam174b, Mars1, Scml2, Trpm1, Bptf, Zdhhc1, Atp6v1b2, Ap2a1, Tpsb2, Vamp4, Arrdc4, Iglv3, Igkv4-86, Mocos, Kcnt2, Marcksl1, Fbxl2, Ednra, 4833439L19Rik, Stx18,
Hmox1, Msi1, Gm7276, Crtam, Lin7c, Cep170b, Shox2, Psg27, Cdh10, Baiap2l1, Nim1k, Clrn2, Spmip11, Gzf1, Rassf2, Fiz1, Pcp4, Mrpl21, Cpne3, Dcdc2a, Acmsd, Prrg2, Zbtb45, Zfp12, Peak1,
Tdpoz3, Vill, Pcsk7, Rdh12, Angpt4, Bpifb5, Sigirr, Ddx27, Il2rg, Zbtb40, Ubap1l, Cnnm2, Mrpl55, Hexd, Serpina6, Atxn7, Zfyve28, Plcb1, Brd7, Zfp512, Mrps10, Or4c119, Gpi1, Efna3, 4921504E06Rik,
Dus4l, Spns1, Mef2a, Ccdc125, Rtl9, Xpnpep2, Zmat2, Aqp3, Nadk2, Castor1, Hhipl1, Rpgrip1, Smarcc1, Clip3, Spaca4, Nsun2, Nanos1, Or11g7, Alb, Vegfc, Gdap2, Als2cl, Or12d17, Gstp2, Mamld1,
St3gal1, Utp25, Bcl2a1d, Med24, Or10ag54, Syk, Itpkc, Cebpa, Lilrb4b, Cyp11b2, Upf3a, Gm4847, Rad52, Ubr1, Foxo1, Speer2, Slco1a7, Or52e2, Sval1, Lep, G6pdx, Hacl1, Blcap, Hps4, Prkg2,
Gm7358, Vps35, Atg9b, Cckbr, Fto, Hspa4l, Angptl1, Col13a1, Lce1m, Rnaseh2b, Greb1l, Cidea, Cfap52, Mucl2, Vsx2, Dynlt4, Tas2r114, Ltb, Igkv4-58, Kcnd1, Rasd1, Atp6v0e, G3bp2, Trav8d-2, Aoc1l1,
Tecpr1, Itfg1, Gemin4, Or13p8, Zfp451, Epb42, A130057D12Rik, Rad51b, Zfp764l1, Cxxc4, Atp1b4, Krt80, Zfp300, Nup37, Or2b4, Nlgn3, Rnf111, Sowaha, Parvg, Misp, Cd74, Cxcr4, Upk3b, Lbx1, Dcdc2c,
Ank1, Crb1, Myo5b, Rspo2, Slc35d3, Tafa2, Rgs17, Otp, Fabp2, Mc2r, Rai14, Gmfb, Cysltr1, Pou2f1, Stambpl1, Clk2, Fancg, Cdan1, Hpcal4, Slc9a8, Dnm1l, Brwd1, Klk1b27, Ppp1r14a, Col4a2,
Mtmr2, Krt77, Dusp15, Vmn1r46, Bid, Tcea1, Dynlt2b, Ccar2, Sqle, Bmp5, Ush2a, Foxi2, Vpreb3, Atp11b, Trbj2-5, Mpi, Luzp2, Zfp456, Ddx24, Snorc, Pdyn, Zup1, Glrx, Cntn4, Klc4,
Nus1, Itih4, Ldb3, Zswim1, Fgd1, Tmem52b, Spr, Dnaaf5, Dohh, Dgkg, Fkbp15, Anxa7, Cks2, Susd3, Ston1, Mrpl39, Zfp1, Gm14399, Ggt1, Rnf38, Spata31d1e, Rnf150, Cyyr1, Wrn, Wnk2,
Arhgap23, Thoc2, Slc2a4, Tomm7, Npy2r, Myzap, Nsmaf, Bspry, Rtp3, Adgra3, Wnt7a, Nwd2, Vmn2r109, Rbm25, Hypk, Klk1b4, Tmprss5, Ccl6, Rdh16, Nfyb, Pcnx3, Vmn1r229, Rgs7bp, Abtb2, Saxo1,
Ap4b1, Gsx2, Plgrkt, Ccdc9b, Fa2h, Aknad1, Zzef1, Slc2a7, Trpv2, Tzmp1, Ighv5-17, Tmc2, Arrdc1, Rpl18, Tmod4, Ift43, Ckap2l, Napepld, Angpt1, Stxbp5l, Plekhm3, Ldhd, Gm10428, Vmn1r88, Clasp1,
C130032M10Rik, E130208F15Rik, Rpp30, Mxd4, Thap12, Cant1, Fam181b, Gm28042, Smim10l1, Lypd2, Psd4, Cmtm5, Alcam, Cmtr2, Or6x1, Epha2, B4galnt3, Dnm1, B4galt5, Gm9918, Amotl1, Zfp266, Atg4b, Orc2, Prrc2c,
Lmo2, Gm28308, Ctla4, Blvra, Fzd4, Kcnq3, Lrrn4cl, Reg1, Zim1, Mstn, Lyset, Gm19345, Slc25a23, Ctbp2, AW551984, Ogdhl, Loxhd1, Tmem41a, Mpp4, Lypd8l, Naa20, Col24a1, Fbxo11, Traj30, Rab13,
Csl, Ccnt2, Zglp1, Trim45, Foxl1, Zbtb7b, Slfn5, Rph3a, Gm20683, Tcf23, Or1e21, Syngr4, Bmp3, Borcs7, Tigar, 3300002I08Rik, Il17c, Cds1, Dyrk1a, Pfpl, Ccdc162, 1700084M14Rik, Git1, Ccdc146, Meikin,
Fgf2, Xdh, Rhoa, Abl1, Best2, Nmt1, Plagl2, Dux, Cfap20, Hoxd8, Gm10217, Ankrd53, A730015C16Rik, Dennd10, Nek2, Otc, Gm3468, Sgca, S100a13, Cilk1, Lamc2, Plekhf2, Foxi1, Or13a17, Cited1,
Mfsd6l, Gpr143, Tipin, Pdzd11, Gabra1, Abca15, Cstdc5, Adam19, AF366264, Lipe, Gm14548, Pam, Ryr3, Efhd1, Col18a1, Gm6133, Setd6, Rhof, Gfra3, Fam3d, Lgi3, Nsun3, Gal3st4, Dgkb, Gm826,
1810010H24Rik, Fkbp1b, Gabrb2, Slco1a4, Snx1, Ttc9c, Ncbp2as2, Kif17, Trav7-3, Trim69, Cdc42ep2, Rab39a, Slc25a18, Hmx1, Zfp707, Ptpn4, Nhlrc3, Gars1, Slc60a2a, Ttc38, Adam18, Sun3, Odf2, Nufip2, Sp4,
Tnrc6c, Tm2d1, Cth, Ddrgk1, Lrrc10b, Creb1, Trbj2-2, Crbn, Bora, Gga1, Cd5l, U2af2, Muc1, Kctd10, Ppm1b, Dmrta2, Psmb10, Arhgap32, Scand1, Wfdc17, Emsy, Mttp, Pkig, H2-Eb2, Mxd1,
Zfp628, Yipf6, Cnbp, Prss3b, Prdx6b, Kdf1, Tnrc6b, Rnase1, Muc17, Rbck1, Dcaf10, Mpzl1, Rbm4, Lrrtm4, Caln1, Tmem168, Gm20537, Myo1h, Selenof, Srp14, Tmem74, Gsc, Kpna2, Sfn, Marchf10,
Ccin, Zfp143, Ehmt1, Sntg1, Serpinb9, Or4c58, Krt2, Zfp566, Il12rb1, Nags, Poldip2, Ermardl1, Dclk2, Fbxo32, Gm10447, Stard3nl, Ephb1, Slc52a2, Hoxc12, Degs2, Recql, H13, Ddx28, Nif3l1, Slf2,
Syngr3, Lrrc14b, A130051J06Rik, Ugt2b35, Gabrb1, Gm17349, Pappa2, Repin1, Ceacam20, Gm21985, Prss36, Or8g2, Gm5148, Katnb1, Sapcd2, Creb3l2, Os9, Cox11, Acot3, Nipsnap3b, Ndrg4, Vmn1r44, Tmem139, Or2av9, Stat6,
Lpar6, Vmn2r111, Hand2, Btn1a1, Slc37a1, Lce1j, Cmtm4, Zfp39, Spata45, Sox6, Plekhg2, Cimip3, Skic8, Cda, Rpl30, Kbtbd2, Ighv1-4, Dnaaf1, Manea, Myh4, Mfap5, Cdk11b, Tmprss11g, Alox5ap, Prrc2a,
Il4, Traj33, Fbp1, Leng8, Leo1, Esrp1, Gpc4, Cntd1, Ddah1, Scd2, Tbxas1, Serpina3n, Palm3, Ldhal6b, Usp37, Rnpc3, Cds2, Surf6, Mettl14, Rab35, Ubiad1, Zfp846, Slc2a10, Spink5, Lrrc17,
Serpina3i, Fcrl5, Jade1, Nat8f2, Sh2d6, Fcmr, Nsun6, Fcrl1, Bace2, Setd5, Cx3cr1, Slc13a4, Osbpl6, Gabbr2, Cyp4f17, Pnpo, Cd48, Chm, Ube2d1, Defb52, Zfp558, Rspo1, Msrb2, Tmtc4, Dap,
Zmynd15, Ucn2, Phtf2, Tesmin, Lipo3, Pax3, Rusc1, Wnt2, Zfp92, Srrm1, Tcf3, Mroh3, Odr4, Tefm, Usp45, Got1l1, Nudt14, Egf, Pan2, Ajuba, Selenbp2, Zc3h8, Hyal1, Rsph14, Ccdc60,
Phox2b, Cdc20b, Slc6a20b, Dsel, Cox6a2, Tor4a, Gas6, Stbd1, Chchd2l2, Rnf113a2, Dppa5a, Clstn3, Plcb3, Cela1, Col22a1, Megf6, Carmil1, Htr4, C1ql4, Igll1, Vmn1r215, Spring1, Gm3404, Atp6v0a2, Mrpl14,
Hpn, Pdgfrb, Myl7, Tm9sf5, Dpm2, Slc16a13, Ankrd39, Atp13a2, Atp6v1a, Ywhaq, Ciao2a, Ube2q2l, Setd2, Slc2a12, Ighv2-4, Csnk1d, Zbed6, Slc15a2, Oxtr, Spice1, Il13, Ift22, Slc7a3, Sema7a, Tal1,
Traf7, Slc4a7, Rasa4, Lin9, Cpd, Prmt5, Chaf1a, Btbd6, Il6ra, Mtcl1, Ttyh2, Vmn1r69, 1700012A03Rik, Zkscan4, Igflr1, Csnk1e, Atg4a, Mcpt2, Mfn2, Ttc39d, Gpr88, Lca5l, Klhdc7a, Slc22a5, Esrp2,
Ccnb2, Samd15, Ahnak, Srebf1, Ppp1r13l, Sez6l, Naif1, Csf2rb2, Ifi27, Alg13, Dnajc5g, Rps17, Abcc10, Krt5, Cog1, Sema6b, Slc5a9, Wipf3, Snai2, Rilpl1, Tmem45a, Plekhg4, Rph3al, Mis12, Slc22a23,
Trbv19, Vmn1r204, Cox7c, Or10j5, Csf3r, Prkca, Cst5, Luzp4, Ninl, Cyp39a1, L3mbtl3, Zfand1, Rnf5, Celf3, Cubn, Dpysl2, Nop53, Cd300lb, Hnrnpr, Pomt2, Acta2, Gpr34, Raver2, Idh1, Ppat,
Ubxn10, Nudt17, Gm17490, Rad51, Pierce2, Or8c16, Dlx6, Or8s10, Spag5, Hhipl2, Mterf2, Ighj1, Slc35a5, Timm10, Kcnj13, Nt5c1a, Fen1, Tes, Tmem174, Ackr4, Mtnd4, Zfp711, Or56a3b, Unc13b, Htr7,
Nrf1, Fam219b, Ascc2, Ksr2, Ranbp2, Mmel1, Cela2a, Fem1a, Ets2, Mrpl54, Alad, Ugt2b36, Tmem230, Dicer1, Lbhd2, Rab8a, Vps54, Mapre1, Sprr2f, Prnd, Arfgef3, Pxk, Ano9, Cmtr1, Gabrb3,
Bcl7a, Taf6, 4930480E11Rik, Ints9, Rps27l, Aimp1, Tmem273, Pcdhb14, Zfp251, Polr2h, Nkrf, Or2h2c, Dmxl1, Ece2, G0s2, Vmn2r74, Sec14l3, Cyp2c55, Ifitm6, Vps41, Pdap1, Phf12, Mmp13, Lypd1, Eif2s2,
Creg1, Ube2d2a, Rbbp8nl, Disp2, Sp5, Prr23a2, Commd4, Wdr45b, Stpg1, Krtap10-33, Ddx59, Trav13n-4, Adamts19, Arhgef10, Tnfrsf26, Gm10306, Aldh9a1, Top6bl, Fbxw20, Acrv1, Mtf2, Zfp180, Mcc, Cryab, Lilrb4a,
Ankrd12, Tdh, Dtnbp1, 4930519G04Rik, Nt5c, Oas2, Abca16, Ube2c, Npepps, Polr2b, Il11, Or52m1, Mff, Sgcz, Otud7b, Nutm1, Gm8206, Gpx1, Amz1, Snx33, Naglu, Cyb5a, Flnc, Cyp2b19, Or10ad1c,
Dyrk3, Eif4g2, Phgdh, Adam8, Ighv5-4, Krtap19-3, Tacr3, Ccr5, Dvl2, Gm13271, Amhr2, Psen1, Smc2, F930015N05Rik, Pax2, Ccdc70, Or13a21, Tbcc, Pbk, Stk11, Jmjd8, Or8g21, Ccdc150, Stmn1, H2-M5,
Pgd, Uncx, Lrrc15, Ppa2, Pik3c2b, Etfa, Tvp23a, Krtap20-20, Adgrb1, Pgpep1l, Cdk17, Gm10912, Vmn2r95, Dusp22, Trmu, Pias3, Fbln7, Gsdma3, Kif4, Pnn, Cyria, Cuedc1, Olfr403, Col11a1, Mroh5,
Tmem270, B4galt4, Mxra8, Ldaf1, Ufm1, Frem1, Slc29a3, Lsamp, Ppp2r5a, Vps16, Cr2, D930020B18Rik, Dffb, Or52ac1, Adam24, Ighv3-3, Kyat3, Myo18a, Thpo, Rab7b, Sec14l5, Rpl9-ps6, B3galt6, Gm9, Aqp8,
Tcte3, Cep290, Erich6, Mageb3, Tmem269, Nudt1, Add1, Mrpl32, St13, Pabpc4, Gm28047, Inafm2, Zfp595, Pet100, Hmces, Pcdhb19, Rfpl4b, E130116L18Rik, Cic, Smo, Ikzf4, Gtf3c2, Usp39, Gstt1, Aldoc,
Necab2, P2ry13, Cox5b-ps, Tmem248, Oscar, Zfp202, Gm11110, Myo1b, Gnao1, Tm9sf4, Spag1, Fam228a, Lta4h, Samd4, Slc15a4, Slc16a5, Cdh8, Zfyve21, Man2b2, Atp2b3, Slc25a25, Anapc2, Etfbkmt, Sprr2g, Coq8a,
Fhip2a, Pramel6, Strip2, Or2z8, Sult2b1, Golga7, Stxbp5, Ppwd1, Rnf14, Zfp942, Kctd16, Zfp953, 6430548M08Rik, Prl2c5, Camp, Nckipsd, Slu7, Stx11, Il27ra, Snx16, Acot6, Rasgrp1, Marchf2, Tpm2, Ascl4,
Gbf1, Lhfpl7, Tmem50b, Il2, Lkaaear1, Syne3, Kel, Akr1c13, Med19, Gorasp2, 9430097D07Rik, Hc, Snx29, Ing3, Prpf4b, Lgals4, Myh11, Chrdl2, Mpzl3, Spink6, Cnot12, Fgfr1, Kcnh6, Scx, Gtf2f2,
Atg10, Dpysl4, Fut2b, Synj2, Derl3, Slc12a5, Umodl1, Ighv3-8, Ascl2, Cd180, Rgs8, Slc27a1, Map3k7, Sft2d2, Dcp1b, Rab9b, Afmid, Havcr2, Or4c110, Eepd1, Epx, Sestd1, Dcp2, Tnks2, Gm13889,
Wdr27, Or5g29, Epn3, Nucleolin, Rtl5, Trac, Atpaf2, Akp3, Hif1an, Klhl2, Chtop, Prkag3, Thtpa, Mia3, Rgsl1, Cnksr1, H2ac18, Hmg20b, Arl6, Rabepk, Grik2, Loxl4, St7l, Pex16, Ddx18,
Nrarp, Rap1gap, Or5p66, Miga2, Trbv2, Ighv1-64, Sdr42e1, Ppfia1, Lrrtm3, Mcm3ap, Ccdc33, Tmem267, Slc25a51, Or9s13, Myd88, Ptcd3, Atg101, Uso1, Lctl, Prl2c3, Slc35e3, 4930432M17Rik, Ano7, Lamb2, Tmem43,
Dcc, Sgpp1, Tnfsf11, Gm14496, Dpysl5, Hes7, Ephx1, Eif4enif1, Cd209b, Nfatc3, Vmn2r87, Zfp593os, Hnf1a, Atp5me, Cpa3, Lyzl1, Ece1, Phrf1, Gm43552, Armcx3, Gdpd2, Mbd2, A630076J17Rik, Lypd5, A930004D18Rik

Transcription factor: Ctcf (CCCTC-binding factor)
